Pamidronate Action Pathway
Rattus norvegicus, PathWhiz, Enrichment Map gene sets

Identifier: PW000273
Note: members projected from human orthologs

Genes (19):
Msmo1, Fdps, Mvd, Ebp, Pmvk, Acat2, Hsd17b7, Lss, Sqle, Lipa, Sc5d, Ggps1, Fdft1, Tm7sf2, Dhcr24, Soat1, Hmgcr, Cyp51, Idi1
